Enlarged Cecum (MP:0009476)
Mus musculus, Enrichr library KOMP2 Mouse Phenotypes 2022

Set type: genes associated with a phenotype
Resource: https://www.mousephenotype.org/

Genes (33):
Ap2s1, C1qtnf1, Camkv, Casp2, Chsy1, Cnr2, Ctrc, Eppin, Gopc, Ica1, Ica1l, Kbtbd12, Kcnn4, Klrb1, Mgst2, Mllt10, Myoz1, Nup35, Pan3, Prox2, Ptgs1, Scmh1, Sema6c, Slc22a4, Slc29a3,
Slc49a4, Tbl1xr1, Thg1l, Tlr4, Tmcc2, Tmem248, Ubac2, Wrnip1
